type I transforming growth factor beta receptor binding
Homo sapiens, Gene Ontology annotations

Binding to a type I transforming growth factor beta receptor.

Identifier: GO:0034713
Synonyms: TGF-beta type I binding; transforming growth factor beta receptor type I binding; type I TGF-beta binding
Parent terms: is a transforming growth factor beta receptor binding
Aspect: molecular function
Evidence codes: IBA biological aspect of ancestor; IDA direct assay; IEA electronic annotation; IMP mutant phenotype; IPI physical interaction; ISS sequence or structural similarity

Genes annotated directly (11):
- ENG (endoglin): enables, IPI with TGFBR1 PMID:12015308; IPI with TGFBR1 PMID:18974388; IPI with ACVRL1 PMID:18974388; ISS PMID:8294451
- TGFB3 (transforming growth factor beta 3): enables, IDA PMID:18243111
- LRG1 (leucine rich alpha-2-glycoprotein 1): enables, IPI with TGFBR1 (occurs in endothelial cell of umbilical vein) PMID:23868260; IPI with ACVRL1 (occurs in endothelial cell of umbilical vein) PMID:23868260; IBA
- SMAD7 (SMAD family member 7): enables, IPI with TGFBR1 PMID:11278251; IEA
- SMAD6 (SMAD family member 6): enables, IDA PMID:9436979; IEA
- SNX6 (sorting nexin 6): enables, IEA
- FERMT2 (FERM domain containing kindlin 2): enables, IPI with TGFBR1 (part of kidney epithelial cell) PMID:23723426
- TGFB1 (transforming growth factor beta 1): enables, IPI with UniProtKB:Q06900 PMID:10885742; IMP PMID:8167376
- TGFBR2 (transforming growth factor beta receptor 2): enables, IDA PMID:11157754; IPI with TGFBR1 PMID:1333888; IBA
- FKBP1A (FKBP prolyl isomerase 1A): enables, IPI with TGFBR1 PMID:11583628; ISS PMID:7518616
- SMAD2 (SMAD family member 2): enables, IPI with TGFBR1 PMID:8980228
